Organism: Homo sapiens
Source: Harmonizome dataset HMDB Metabolites of Enzymes
Set type: metabolite
Association: protein-metabolite associations by manual literature curation
Measurement: association by literature curation

Genes (34):
APOA1, APOA4, APOA5, APOB, APOC3, APOE, CD36, CEL, CES1, CETP, CPT1A, CPT1B, CPT2, DGAT1, DGAT2, LIPA, LIPC, LIPE, LIPF, LIPG, LPL, MGLL, MOGAT1, MOGAT2, MOGAT3,
MTTP, P4HB, PLB1, PNLIP, PNLIPRP1, PNLIPRP2, PNPLA3, PNPLA4, SLC27A1

Gene list: TG(18:1(9Z)/22:6(4Z,7Z,10Z,13Z,16Z,19Z)/24:1(15Z))
Link: http://www.hmdb.ca/metabolites/HMDB50265
